PMC3228557-1471-2164-12-463-S3.XLS-Common Dn-Ensembl ID
Homo sapiens, Enrichr library Rummagene signatures

Study: PMC3228557
Set type: gene sets mined from supplementary tables of open-access papers
Resource: https://rummagene.com/

Labelled down (33):
- CYP39A1 (cytochrome P450 family 39 subfamily A member 1)
- DCLK1 (doublecortin like kinase 1)
- ADH7 (alcohol dehydrogenase 7 (class IV), mu or sigma polypeptide)
- VTI1A (vesicle transport through interaction with t-SNAREs 1A)
- SPO11 (SPO11 initiator of meiotic double strand breaks)
- PIK3C2A (phosphatidylinositol-4-phosphate 3-kinase catalytic subunit type 2 alpha)
- GPX5 (glutathione peroxidase 5)
- PIWIL2 (piwi like RNA-mediated gene silencing 2)
- ADAR (adenosine deaminase RNA specific)
- ZNF600 (zinc finger protein 600)
- ATP1B2 (ATPase Na+/K+ transporting subunit beta 2)
- SCN2A (sodium voltage-gated channel alpha subunit 2)
- GTPBP1 (GTP binding protein 1)
- MMP17 (matrix metallopeptidase 17)
- LHCGR (luteinizing hormone/choriogonadotropin receptor)
- IFNAR1 (interferon alpha and beta receptor subunit 1)
- ITPR3 (inositol 1,4,5-trisphosphate receptor type 3)
- SSTR2 (somatostatin receptor 2)
- PRKN (parkin RBR E3 ubiquitin protein ligase)
- NUDT2 (nudix hydrolase 2)
- GATA3 (GATA binding protein 3)
- NRXN2 (neurexin 2)
- CREB3L2 (cAMP responsive element binding protein 3 like 2)
- CASK (calcium/calmodulin dependent serine protein kinase)
- TTN (titin)
- TARBP1 (tRNA guanosine 2 -O-methyltransferase TARBP1)
- ERAL1 (Era like 12S mitochondrial rRNA chaperone 1)
- ZNF493 (zinc finger protein 493)
- REPIN1 (replication initiator 1)
- ZNF236 (zinc finger protein 236)
- SST (somatostatin)
- SRSF4 (serine and arginine rich splicing factor 4)
- COL4A3 (collagen type IV alpha 3 chain)
